Organism: Homo sapiens
Source: DGIdb

Targets (6):
- CDK1 (cyclin dependent kinase 1): inhibitor; GuideToPharmacology
- CDK5 (cyclin dependent kinase 5): inhibitor; GuideToPharmacology
- CYP1A2 (cytochrome P450 family 1 subfamily A member 2): DTC
- CYP2C19 (cytochrome P450 family 2 subfamily C member 19): DTC
- CYP2C9 (cytochrome P450 family 2 subfamily C member 9): DTC
- GSK3B (glycogen synthase kinase 3 beta): inhibitor; GuideToPharmacology

Compound: CDK1/5 INHIBITOR
